SCD (Homo sapiens): relations recorded in curated interaction databases

SCD interacts with AGR2 (BioGRID) [PMID 30575818]; AMFR (BioGRID) [PMID 32614325]; APP (BioGRID) [PMID 21832049]; AQP6 (IntAct/BioGRID) [PMID 32296183]; ARHGAP15 (BioGRID) [PMID 35271311]; ASXL3 (IntAct/BioGRID) [PMID 30021884]; ATP1A1 (BioGRID) [PMID 35681168]; BCAP31 (BioGRID) [PMID 35271311]; BMI1 (IntAct) [PMID 34316702]; CCDC47 (BioGRID) [PMID 35271311]; CD207 (IntAct/BioGRID) [PMID 32296183]; CD33 (IntAct/BioGRID) [PMID 32296183]; CERS4 (IntAct/BioGRID) [PMID 32296183]; CFTR (IntAct) [PMID 36012204]; CGRRF1 (BioGRID) [PMID 32614325]; CKAP4 (BioGRID) [PMID 34079125]; CLEC12B (IntAct/BioGRID) [PMID 32296183]; CLUAP1 (BioGRID) [PMID 29615496]; CREB3L1 (IntAct/BioGRID) [PMID 32296183]; CUL3 (BioGRID) [PMID 35563538]; CYB561 (IntAct/BioGRID) [PMID 32296183]; CYB5A (HPRD) [PMID 6102994]; CYBC1 (IntAct/BioGRID) [PMID 32296183]; DDOST (BioGRID) [PMID 35271311]; DEPTOR (BioGRID) [PMID 35216969].
SCD interacts with DNAJC25 (BioGRID) [PMID 33957083]; E2F1 (BIND) [PMID 12808131]; E2F3 (IntAct) [PMID 22157815]; EGFR (BioGRID) [PMID 24797263]; ELAVL1 (BioGRID) [PMID 19322201]; ERGIC3 (IntAct/BioGRID) [PMID 32296183]; ESF1 (BioGRID) [PMID 35831314]; ESR1 (IntAct/BioGRID) [PMID 31527615]; ESR2 (BioGRID) [PMID 29509190]; ESYT1 (BioGRID) [PMID 35271311]; GJB1 (IntAct/BioGRID) [PMID 32296183]; GJD3 (BioGRID) [PMID 34079125]; GPR152 (IntAct/BioGRID) [PMID 32296183]; GPR182 (BioGRID) [PMID 33961781]; GPR42 (IntAct/BioGRID) [PMID 32296183]; GPX8 (IntAct/BioGRID) [PMID 32296183]; H4C1 (BioGRID) [PMID 30804502]; H4C11 (BioGRID) [PMID 30804502]; H4C12 (BioGRID) [PMID 30804502]; H4C13 (BioGRID) [PMID 30804502]; H4C14 (BioGRID) [PMID 30804502]; H4C15 (BioGRID) [PMID 30804502]; H4C16 (BioGRID) [PMID 30804502]; H4C2 (BioGRID) [PMID 30804502]; H4C3 (BioGRID) [PMID 30804502].
SCD interacts with H4C4 (BioGRID) [PMID 30804502]; H4C5 (BioGRID) [PMID 30804502]; H4C6 (BioGRID) [PMID 30804502]; H4C8 (BioGRID) [PMID 30804502]; H4C9 (BioGRID) [PMID 30804502]; HNF4A (BIND) [PMID 14988562]; HNRNPH1 (BioGRID) [PMID 26760575]; HRAS (IntAct) [PMID 30194290]; HSD17B11 (BioGRID) [PMID 34079125]; HSD17B12 (BioGRID) [PMID 26344197]; HSD17B13 (IntAct/BioGRID) [PMID 32296183]; IFT70B (IntAct/BioGRID) [PMID 27173435]; JAGN1 (IntAct/BioGRID) [PMID 32296183]; KCNJ6 (IntAct/BioGRID) [PMID 32296183]; KRAS (IntAct/BioGRID) [PMID 30194290]; MAP1LC3B (BioGRID) [PMID 31006538]; MAPK6 (BioGRID) [PMID 26972000]; MAPT (IntAct) [PMID 35063084]; MARCHF5 (IntAct/BioGRID) [PMID 32296183]; MAX (BIND) [PMID 12808131]; MBP (BioGRID) [PMID 22968126]; MCFD2 (IntAct/BioGRID) [PMID 32296183]; MFSD14B (IntAct/BioGRID) [PMID 32296183]; MGST3 (IntAct/BioGRID) [PMID 32296183]; MTIF3 (IntAct/BioGRID) [PMID 32296183].
SCD interacts with MYC (BIND/IntAct) [PMID 12808131, 20195357]; NEDD4L (BioGRID) [PMID 19953087]; NR2C2 (BioGRID) [PMID 30463901]; NRAS (IntAct/BioGRID) [PMID 30194290]; NSUN5 (BioGRID) [PMID 26344197]; OST4 (BioGRID) [PMID 35271311]; PANK1 (BioGRID) [PMID 33961781]; PANK2 (BioGRID) [PMID 33961781]; PANK3 (BioGRID) [PMID 33961781]; PGRMC1 (BioGRID) [PMID 35271311]; PJA2 (BioGRID) [PMID 35918402]; PLEKHA4 (BioGRID) [PMID 31091453]; POMK (IntAct/BioGRID) [PMID 32707033]; PPP2R1A (BioGRID) [PMID 26344197]; PRKN (BioGRID) [PMID 35509820]; PSEN1 (IntAct/BioGRID) [PMID 25959826]; PVR (IntAct/BioGRID) [PMID 32296183]; RAB7A (BioGRID) [PMID 34432599]; RAC2 (BioGRID) [PMID 31871319]; RB1CC1 (BioGRID) [PMID 34226595]; REEP2 (IntAct/BioGRID) [PMID 32296183]; RETREG3 (IntAct/BioGRID) [PMID 32296183]; RHOA (BioGRID) [PMID 31871319]; RHOD (BioGRID) [PMID 31871319]; RHOG (BioGRID) [PMID 31871319].
SCD interacts with RIGI (BioGRID) [PMID 32513696]; RND2 (BioGRID) [PMID 31871319]; RNF113A (BioGRID) [PMID 35819319]; RNF4 (BioGRID) [PMID 29180619]; RNF5 (IntAct/BioGRID) [PMID 32296183]; RPL14 (BioGRID) [PMID 26344197]; RPN1 (BioGRID) [PMID 34079125, 35271311]; RPN2 (BioGRID) [PMID 35271311]; RPS3 (BioGRID) [PMID 26344197]; RTN4 (BioGRID) [PMID 35271311]; SCN3B (IntAct/BioGRID) [PMID 32296183]; SEC11C (IntAct/BioGRID) [PMID 32296183]; SEC61B (BioGRID) [PMID 32788342]; SEC62 (BioGRID) [PMID 34079125]; SLC10A6 (IntAct/BioGRID) [PMID 32296183]; SLC25A3 (BioGRID) [PMID 26344197]; SLC7A14 (IntAct/BioGRID) [PMID 32296183]; SNRNP70 (BioGRID) [PMID 29802200]; SNX27 (BioGRID) [PMID 34315543]; SPAG4 (IntAct/BioGRID) [PMID 32296183]; SSR1 (BioGRID) [PMID 34079125]; SSR4 (BioGRID) [PMID 26344197]; STOM (IntAct/BioGRID) [PMID 32296183]; STT3B (BioGRID) [PMID 35271311]; TAF1 (BIND) [PMID 12808131].
SCD interacts with TCTN2 (IntAct/BioGRID) [PMID 26638075]; TCTN3 (IntAct/BioGRID) [PMID 26638075]; TES (BioGRID) [PMID 28378594]; TIMMDC1 (IntAct/BioGRID) [PMID 32296183]; TLCD4 (IntAct/BioGRID) [PMID 32296183]; TMEM30B (IntAct/BioGRID) [PMID 32296183]; TMPRSS2 (IntAct/BioGRID) [PMID 32296183]; TMX2 (IntAct/BioGRID) [PMID 32296183]; TNRC6A (BioGRID) [PMID 28813667]; TRIM67 (BioGRID) [PMID 36215168]; TTC27 (BioGRID) [PMID 35271311]; TTYH1 (BioGRID) [PMID 33961781]; UBC (BioGRID) [PMID 28190767]; UBE3B (BioGRID) [PMID 35271311]; UQCRC2 (BioGRID) [PMID 26344197]; VAPA (BioGRID) [PMID 35271311]; VAPB (BioGRID) [PMID 26344197]; VCP (BioGRID) [PMID 16723740, 26344197]; VMA21 (IntAct/BioGRID) [PMID 32296183]; ZRANB1 (BioGRID) [PMID 35944360].